Organism: Xenopus laevis
Source: Alliance of Genome Resources disease annotations
Evidence codes: IEA electronic annotation

Associated genes (2):
- popdc1.L (popeye domain cAMP effector 1 L homeolog): implicated via orthology, IEA based on POPDC1 (Hsa)
- popdc1.S (popeye domain cAMP effector 1 S homeolog): implicated via orthology, IEA based on POPDC1 (Hsa)

Disease: autosomal recessive limb-girdle muscular dystrophy type 2X
An autosomal recessive limb-girdle muscular dystrophy that has material basis in homozygous mutation in the BVES gene on chromosome 6q21.
Identifier: DOID:0110290
Synonyms: BVES-related condition; CARDIAC ARRHYTHMIA WITH INCREASED SERUM CREATINE KINASE; CARICK; LGMD2X; LGMDR25; limb-girdle muscular dystrophy, autosomal recessive 25
Parent terms: is a autosomal recessive limb-girdle muscular dystrophy; is a Cardiac Arrhythmias
